# renal cyst

Organism: Homo sapiens
Source: Harmonizome dataset HPO Gene-Disease Associations
Set type: phenotype
Association: gene-phenotype associations by mapping disease genes to disease phenotypes
Measurement: association by data aggregation

Genes (161):
ABCD3, ACTG2, AKT1, AMER1, ANKS6, ARL6, ARVCF, B3GLCT, B3GNT1, B9D1, B9D2, BAZ1B, BBIP1, BBS1, BBS10, BBS12, BBS2, BBS4, BBS5, BBS7, BBS9, BMPER, BUB1, BUB1B, BUB3,
CC2D2A, CD96, CDC73, CEP164, CEP290, CEP57, CHRM3, CLIP2, COL4A1, COMT, CPT2, DHCR7, DYNC2H1, DYNC2I1, DYNC2I2, ELN, ESCO2, ETFA, ETFB, ETFDH, EYA1, FLCN, FLNB, FRAS1, FREM2,
GABRD, GATA3, GLI3, GLIS3, GP1BB, GPC3, GPC4, GRIP1, GTF2I, GTF2IRD1, HDAC4, HDAC8, HIRA, HNF1B, HOXD13, HSD17B4, IFT140, IFT27, IFT80, INPP5E, INVS, IQCB1, JAG1, JAM3, KAT6B,
KCNAB2, LHX1, LIMK1, LRP5, LZTFL1, MBTPS2, MKKS, MKS1, MUC1, NEK1, NEK8, NFIX, NIPBL, NOTCH2, NPHP1, NPHP3, NPHP4, NPHS1, NSD1, OCRL, OFD1, PAX2, PEX1, PEX10, PEX11B,
PEX12, PEX13, PEX14, PEX16, PEX19, PEX2, PEX26, PEX3, PEX5, PEX6, PIEZO2, PIGT, PKD1, PKD2, PKHD1, PMM2, PORCN, PRDM16, PRKCSH, PTCH1, PTEN, PUF60, RAB40AL, RAD21, RFC2,
RNU4ATAC, ROR2, RPGRIP1, RPGRIP1L, SALL1, SDCCAG8, SEC63, SHANK3, SIX1, SIX5, SKI, SKIC3, SMC1A, SMC3, TBC1D24, TBL2, TBX1, TCTN2, TFAP2A, TMEM216, TMEM231, TMEM237, TMEM67, TRIM32, TSC1,
TSC2, TTC8, UFD1, UMOD, VHL, WDPCP, WDR35, WNT3, WNT5A, XPNPEP3, ZNF423

Link: http://compbio.charite.de/hpoweb/showterm?id=HP:0000107
